Organism: Xenopus tropicalis
Source: Alliance of Genome Resources disease annotations
Evidence codes: IEA electronic annotation

Associated genes (1):
- chrne (cholinergic receptor, nicotinic epsilon): implicated via orthology, IEA based on CHRNE (Hsa)

Disease: congenital myasthenic syndrome 4B
A congenital myasthenic syndrome characterized by autosomal recessive inheritance of postsynaptic neuromuscular junction defects, early-onset progressive muscle weakness, and kinetic abnormalities of the AChR channel that has material basis in homozygous or compound heterozygous mutation in the CHRNE gene on chromosome 17p13.
Identifier: DOID:0110677
Synonyms: CMS4B; congenital myasthenic syndrome 4B, fast-channel
Parent terms: is a autosomal recessive disease; is a Congenital Myasthenic Syndrome, Fast-Channel; is a congenital myasthenic syndrome 4
